# abnormal erythrocyte morphology

Organism: Rattus norvegicus
Source: Rat Genome Database, Mammalian Phenotype annotations

any structural anomaly of a mature red blood cell, an ennucleate biconcave disk about 7 micrometers in diameter that contains hemoglobin confined within a lipid membrane; it is the major cellular element of the circulating blood and transports oxygen as its principal function

Genes whose perturbation gives this phenotype (1):
- Adamts13 (ADAM metallopeptidase with thrombospondin type 1 motif, 13): PMID:41915891

Further genes annotated to more specific terms (12):
Ahr, Anks6, Cd59b, F8, Fh, Galt, Gla, Kcnj1, Kit, Lrrk2, Mc4r, Ugt1a1

Identifier: MP:0002447
Synonyms: abnormal red blood cell morphology; abnormal red corpuscle morphology
Parent terms: is a abnormal blood cell morphology; is a abnormal erythroid lineage cell morphology
Child terms with annotated genes: abnormal mean corpuscular volume (3); abnormal erythrocyte cell number (5); abnormal hemoglobin (5); abnormal hematocrit (5); abnormal red blood cell distribution width (1); abnormal erythocyte galactitol level (1)
